Set: CTCF_A549_hg19_9 (part 2 of 3)
Species: Homo sapiens
Database: Harmonizome dataset ENCODE Transcription Factor Binding Site Profiles
Set type: transcription factor binding site profile
Association: gene-transcription factor binding site profile associations by binding of transcription factor near transcription start site of gene in cell line
Measurement: transcription factor DNA-binding by ChIP-seq

Genes, continued:
HIPK3 NMNAT1 GGT6 TMEM229B STK39 TNFRSF10D DYNC1LI2 MIR4254 LRP5 C18orf54 CDH23 TIGD1 SH3PXD2B ZNF559 GFI1B SPG7 IQGAP2 IMPA1 STX2 HAP1 POLB NWD2 DNMT3A ELAPOR2 GPR17
FNBP1 MIR3678 LOC145783 TDRD3 ZNF324B PEAK1 TXNRD1 TYW1B VSTM2L NPPA-AS1 ABCA3 CYB5D1 NIPA1 RUFY4 FKBP1A SLC6A6 NMRAL1 SNRNP25 CTNS TUBA4A FAM53B H3C2 FNDC4 ARL6IP6 LINC00173
PRSS12 CHST12 ZNF488 CASP3 EPC2 CHST13 JAG2 GGCT CITED4 YWHAG BCL11B TERC CDC42EP1 ANKRD30BL CLUL1 EMP1 LOC554223 TMEM216 HPCAL1 SHC1 IRF2BP1 AP3M2 NMB TTPAL KCND2
PPP1R12C ACVR1 ELAVL3 ARL6IP1 SEC23B BMPR1B KLF16 VEZF1 FKBP10 PAXBP1 OR2AE1 COL22A1 SP8 TOPORS ARPC3 BIRC3 ILK ZNF706 SEMA3F CTTNBP2NL ADGRB1 ZBTB34 FAM107A SNORA17A AHNAK
MARK1 CPNE2 REXO2 ASF1A WDR89 ACSF2 TPD52L2 HYCC1 LEMD3 IL1RAPL2 MIR614 MTBP GOLGA8B CNST RP9P PPM1D TCF7L1 ADPGK COX7A2L ARF5 ZFHX3 PNKD DNAJC7 CISD3 ZMYM2
RAB4B-EGLN2 FOXD1 ETV3 AKR1B1 MIR1915HG LOC284837 CCDC175 DAZAP2 PRPF18 CIPC GPATCH1 PDZD4 ELOF1 TMEM242 RASD1 RASSF7 NCAPG2 SLFN5 RAC1 KRT83 CTCFL GALE LOC100505622 SEPHS1 NRP1
RPL10L SEPTIN2 ZNF436 ANKHD1 IDH3B SCN8A MIR153-1 CHMP6 PROSER2 SEMA3G C1orf21 NDUFB10 DNAI7 ARHGAP11B TPBG PTH2 HMBOX1 FAM216A CLN3 HPS6 MAP6D1 MZF1 CEP43 FIGN NUFIP1
COPZ1 ZNF224 SLC18B1 KCND1 TYRO3 NOL7 WDR6 IRAG1-AS1 INO80D GLUD2 SGO2 SNX19 GGH SERTAD3 IPO9 GARRE1 RNFT2 HAUS3 HNRNPUL2 MIR145 KCNQ5 STRAP HOXA5 JKAMP SLC5A10
MC1R TOX MFSD8 NDUFS6 MORF4L1 SRSF10 MIR3189 MRPL21 AKR1C2 BARX2 MIR4536-1 MIR3661 SLC66A1LP SLC35G6 PLEKHH3 CEND1 LOC91450 B3GALT4 CASP7 GPR158 FZD5 ZBED11 INTS10 WDR73 CDK14
ZNF623 OTULIN FKBP7 GALNT11 ZNF829 LOC100130093 CPNE7 PPDPF NCKAP5 CRYBB2P1 NAPB FBXL17 FHOD1 TMEM94 FAM78B FSIP2 PITPNA DNASE1L2 SLC22A4 SNAR-E NDUFA2 TRAF5 OGFOD1 UBE2D4 CDC42BPG
MIR122 MRPL38 CCNL2 TMCC1 MIR4647 POMT2 FCGBP ZNF511 EML6 TPR PLEKHA3 SPART-AS1 SNORA71E ZNF146 NME9 HBP1 GPR142 SLC9A2 CDC40 ATP5PF SRBD1 CCND1 WDR97 MIR4253 ANO5
LOC285626 UNC13A SERPIND1 POLR1A ANKRD9 LOC100128164 SWAP70 HOTAIRM1 C11orf58 UBE2G2 MIR3911 BICDL3P DNM1L APBA3 ISOC1 SRSF3 FAM76B FAM151B PNPT1 ALCAM CES3 CACNA1D SNRPC CARNMT1 CPN2
MOV10 KCNA4 SNORD115-48 ZNF17 PARP16 SOWAHC FGF7 KIF5B NSUN2 ENTREP2 PCDHA4 PKNOX2 DENR PTPN4 MIR2116 PIAS1 CR2 TRAM1L1 RIPK4 RAB1A MARCHF8 SLC9C1 FOXN2 TUBG1 PIKFYVE
MIR4323 CASD1 TUBA4B EIF5B BRAP YAF2 QRICH1 TEAD4 NONO AFF4 BRIX1 HSD17B6 TBC1D23 DRD3 ZNF815P LETM2 QRFP KDELR1 ANKRD36B ERICH5 HNRNPKP3 ARPC1A RBM4B NPTXR HIP1R
TMX2-CTNND1 HMGA2 PACS1 ULK3 TYW5 PITPNM1 EMP2 POLR3B INHA GLRX2 RAVER2 OPTN RPL27 PAK6 SPTSSB SRA1 ELOVL4 VAPA C15orf40 SLC48A1 CEP135 NUP205 GORASP1 LOC100505795 SMIM29
POLR3F TMEM65 CDC7 NRBF2 EME2 TTC21B EZH1 SQLE BCL2L14 HEYL TTLL11 BRWD1 SART3 BAG3 EPB41L2 NLE1 CFTR VTRNA1-2 TRPC4 POM121 MYD88 LOC148413 CT62 ANKRD18B E4F1
PNPLA3 SRP9 PIK3AP1 JUN CFLAR-AS1 NCBP3 SUCLG1 IL19 VTI1A AP1S3 ST8SIA4 NBL1 MACROD1 MIR708 MGC72080 RFC2 PPP1R42 IFITM2 RALGPS2 NMRK1 SNORD139 COMMD2 HOXD8 OXT FAM184A
SF1 PSME3IP1 LINC00475 KLF6 RB1CC1 NDUFA6 IFT22 SPIDR CCL15 DCLK3 PLSCR1 CD55 DENND2C ANKRD20A2P STMP1 MAP1LC3C ZNF620 LOC642852 RALA MEGF10 VSIG10 PMS2P3 COL6A4P1 GGTA1P GID4
EXOSC3 PIEZO1 ATG101 MEOX2 FERMT2 FRMD5 USP12 RCHY1 EXO1 PRPS1 PPP1R26 METAP1 CPNE1 TM7SF3 LRRC3 CARNS1 S100A6 POLR1G KLHL42 ZNF540 CIP2A PPFIBP2 CRELD1 PGAM1 SCAP
SEPTIN12 FNTB BICD1 SLC6A15 ZSWIM8 SNX2 CC2D2B MIR4761 PLXNC1 CREG2 SPEF2 TMEM39A SORT1 MARK3 MS4A6E TBX10 ZFPL1 STIM2 UTP25 COQ6 NEDD4 POLR3E TM7SF2 ITGA9 POFUT1
SNAR-I ZNF256 GDF6 TK1 SYNM NHERF1 SERPINB6 TPTE2P6 MIR129-2 NID1 PCDHGA9 USP20 VPS41 HNRNPF PSMB2 BCL2L10 RAD1 DPP8 ABL1 RASSF1 HGSNAT ROR1 EIF2D PPME1 ENTPD4
RPS20 CENPS-CORT MTX1 PLK2 FKBP3 LRRC58 MORN5 MIR3677 FOXJ2 PVT1 GLP2R HIP1 DCDC1 CFLAR LOC728730 TTC21A ZNF800 ELMO2 CLSPN DOT1L B4GALT1 SKIL TPT1 PDLIM7 ALS2
FOXL2NB FBXL9P CEBPZ C3orf80 C10orf95 LGALS3BP C1QTNF8 SLC29A2 TAB1 COQ8B ZNF518A SH3PXD2A NDUFAF3 BLID HLA-L SCN2A UBE2A ANKRD34C MOGS ACTL9 MIR601 SFTPA1 ZNF383 PGLYRP1 RNH1
SLC4A2 RAB27A LSG1 CHD2 XPNPEP3 ANO3 ATCAY TGFB3 CELSR2 MAPT RPS15 TRIL LOC284632 METTL16 LSM4 ALOX15 TATDN1 ESAM PMPCB PSG11 HAVCR1 FDX1 OR11H6 MASTL PRKAA1
SLC7A5P2 U2AF2 PLEKHG4 CARMIL1 DCLRE1C HBEGF GGT7 PGM2L1 FUT8 ARHGEF16 MLH1 ATP2C2 KIF22 ZHX1-C8orf76 MAPKAPK5-AS1 ZCCHC4 HYAL3 MADCAM1 CSE1L RNGTT DDX41 CELSR3 PPIC C1GALT1 ADAM12
PHKA1 GTF3C4 KLRC4-KLRK1 SYK FAXC SLC9A6 MIR618 RHNO1 LINC02716 MIR141 P3H1 CDK5RAP3 ZFAS1 LARP1B PCBP1 CRCP CCNT1 SOFU1 WWTR1-AS1 RNF144A PRAF2 ARIH1 MIR31HG RIF1 ENTREP1
USP21 SEMA4C ARL4A C5orf34 TRIM65 NFAT5 TTC41P APPBP2 MYCN TUBGCP2 MED14 CCL13 RASIP1 CA1 B4GALT4 INTS1 DEFB132 MAML3 ACOT2 EOMES NCOR2 SULT1A2 EHD3 LOC643923 NEFM
HTR3B HINT2 MIR1237 LRRC69 NVL EXOC3L4 PFKM MIR639 MDH2 BCDIN3D LCE1F SEMA4F ALKBH1 CLU RPS28 SRD5A3 NFKB1 GGT8P DUSP28 IL15RA MVP GAB3 CPNE3 NFU1 DCP1B
FITM2 ENO1-AS1 CAPN15 GPRIN1 PCBD2 COX14 HR TGS1 TSC22D3 LGALS17A CCNL1 RNF146 UNC79 THBD NPRL3 IL15 ITGA10 DYNC2H1 CRLS1 VPS18 JAM2 CDC26 ZMYND12 MIR589 PIGF
MIOX BEND6 LOC727896 PNPLA4 ATG4C XKR9 SRRM5 SLC25A39 AVPI1 PIR MIR1243 LOC148709 ZNF692 RBM47 POC1B SMIM13 RPL24 MDGA1 EPOR ARHGEF2 RBM24 TPD52L1 STX6 SLC35F1 CDH1
LKAAEAR1 ARF3 CERCAM SMTNL2 LOC100288069 GRK4 CHST11 SIAH2 RPL15 CBFB SLC24A1 ATP6V1D ITGA6 HPD NFIB RHOF DKKL1 VGLL3 INIP SLFN13 MIR3654 SPNS1 MIR4649 CDH9 STPG1
ATP6V0CP3 ZNF611 SPO11 ZNF274 DCTN1 MTMR6 CARMIL2 MYRF CTRL TGIF2 BCO2 PTPRA ZDHHC16 MAP4K3 MPHOSPH6 MELTF-AS1 PCDHA7 TMEM54 MCIDAS ARID1B H2AX ZNF398 BMP1 CEP152 ADCYAP1
DISP3 WWC1 PHLDB1 MSRB1 DENND1B RPL27A EPHB6 PTDSS2 MIR4505 IRGM RASAL1 TRAPPC2L SPACDR UQCRB GTF2H2C COXFA4L2 SPIN1 TMEM230 LOC100132891 VTN UCK1 MOBP FBXL21P RABEP1 ZFP36L1
SSBP4 AIP MFSD11 HAPLN3 MAGIX GDF9 TPGS2 CDK2AP1 CCDC107 ESS2 DRC12 CYP7B1 CA2 TOX3 ALDH7A1 RHOBTB3 ATP2A3 SLAIN2 FMNL3 CORO7 LRRTM3 STAB2 PSG8 KIAA0586 KLHDC8B
TM2D3 HMCN1 SRCIN1 WIF1 SPECC1L MAP3K10 GOPC TRIM23 PRDM16 COTL1 FCN3 UBXN2A GREM2 ZSCAN5B ORC4 DHX8 NKX1-2 TOMM7 GFER CSTF2 NEFL ADPRS PLPP5 CTNNA2 NOTCH1
MIR4426 FBL PPBPP2 ZFAND4 WDR25 IER5 SNAI3 MIR3155B TJP2 GNRH2 INPP5E UBE2Q2 PHKB GNAS PHAX ZCCHC3 MANSC1 NKX2-1 TTI2 SAMD15 DNAJA2 C19orf73 TMTC4 ELMOD2 TRNP1
HAPLN1 GLIPR1L2 SLC25A24 UBE2D1 BCAT2 SLC60A1 NUDT5 IGSF9 ZNHIT1 TMEM219 SEZ6L2 BUB1B CADM2 RESF1 CALCB UGCG UBQLN1 RAB24 ANKRD11 LRP6 GBX2 PTHLH SF3B1 PELO PLGRKT
TEAD2 TXNDC9 MCCD1 SLCO3A1 PNMA8A HOXC5 MORF4L2 ALAD LHFPL7 RNF216 DMC1 SEBOX C4orf36 QTRT1 MIR3199-1 LIN28B FNDC8 TEX11 LOC729911 VPS13C NME2 ARFIP1 LOC100379224 MDFIC UBE3D
SNORD50A JMJD8 TMEM141 CENPH RFT1 RETREG2 MNAT1 LOC642236 MKS1 DEPDC4 TMOD4 MED30 LAMB1 SGTA ANKRD36 MIR3196 TSEN54 ZC3HAV1L DPH7 PODNL1 RPL3L FXYD5 ANXA4 ERMP1 SFXN2
BRAF CT45A1 ZNF74 TMCO4 KLKP1 WDR74 CLCN6 CLDN12 SFMBT1 GYG2P1 LCTL DLG5 RRBP1 PABIR1 LRRC49 LINC00207 MAGI1 C1QTNF1 PCDHGB3 TRIB2 BPI ZNF703 PSMB7 CCR10 CSTF3
LPP-AS2 MIR4787 CKLF-CMTM1 BLVRB TTLL12 ABCC5 PPIL6 UBN1 PMP22 NT5C1A PRP4K AMER1 ADRA2C TMT1B ZDHHC8BP RPL39 SP5 INTS9 CFAP95 LOC728084 POLRMT KLHDC10 GYS1 THAP10 FRA10AC1
MYH7B MDM4 ITGB1BP1 RIN1 EPN3 CCBE1 UBE2Z TRABD2A PTPRCAP PSG2 ISLR2 TPK1 PLEKHB2 ATP6V1F CLTB RUNDC3A PFDN1 OTOR ARSJ PPP2R5A BIK ADAM9 ODAD4 DNAAF3 GPR137B
PRSS35 RRM1 POU2F3 SENP1 DUSP5 GEMIN6 ACTC1 ZNF385D TMEM132A PSMD5 CARS2 NOG PRIM1 SLC26A4 DYRK2 BMPER ASF1B POPDC3 MIR4540 MIR4294 GUCD1 ICAM1 SAXO4 SRGAP1 SDHAF1
ADORA2B BACH2 TP53I13 BAG2 NPTN IMMP2L NPAT TCP11L2 TDRD12 C1orf50 CFAP161 MIR1238 TBPL1 NPY1R HEBP2 LTBP2 PRKAB2 COX6A1 WDHD1 ARHGAP29 RPTOR STON1-GTF2A1L FBXO33 CTSL MINDY2
WAC KRI1 KDM5A CYB5A LINC00612 SLC12A5 STAM2 PMEPA1 ACBD3 BEX5 MEMO1 RNF139 TMEM213 CNOT10 RUNX1 CBX8 MIR602 LOC100507600 EIF2AK4 B3GAT2 FRS2 CALCR SLC19A3 FAM162A EFNB1
LOXL1 ZDHHC14 ZNF770 TRIM9 LAMTOR2 PIK3CA CANX SEC31B PPARD LOC100287042 S100A16 AP3B1 ZNF207 PSG5 MIR3130-1 MLLT10P1 REV1 DRC1 LOC284009 BBS10 SLC25A10 NDUFC2-KCTD14 ZNF580 TMEM43 SLC6A17
PSMA1 NUP85 SLC16A6 LINC01963 COL13A1 OAF EEF2 TRIM41 PRKCE CHSY3 EXT1 PRR23C IFT46 MAP3K4 SLC17A1 ZNF14 STX8 TLN1 HLX CXCR4 KCNS3 TMEM106C ERP29 SYCP2L OR2A14
CFL1P1 VNN3P SPTB HACD1 ASIC1 ATP10D SMPD2 CCDC144BP ACTL6A CLYBL ITPK1 INTS15 PTPRK LATS2 TUBB4B PCDHGA12 MANF LCN10 HIF1AN PTPRM VEGFD PCDHB16 FLJ25758 FAAP100 SPATA2L
PPFIA3 CIAO3 ENTPD6 GSK3A ZFC3H1 RRP12 EIPR1 FBXO21 PCDHB18P PEG10 CALB1 OBI1 ATP5MJ NDEL1 LMOD1 YJEFN3 FEM1B UQCRH POLDIP3 UNKL CFAP77 CD1B SNRPD3 TSC22D4 RPP14
ARIH2OS MIRLET7B FRAT2 JMJD1C DDX10 SMC5 AVIL PLCL1 LINC01599 H2AC25 DPY19L2 TMEM132E VWCE PCDHB9 MED22 PDHB NCS1 MIR3917 SLC2A4 CELSR1 SH2D6 LOC115110 PPIF ENDOV FAM229B
NT5DC3 LOC63930 B3GNT2 SCARNA2 MYO1D SUGP2 SUDS3 C1orf220 NTRK2 NAA80 RALYL RAB32 GABBR2 CLASP2 NHLRC2 ESR2 PGAP3 PCDHGA3 BNIP1 PSMD3 ARSA ZNF823 ANKRD46 HDAC9 DESI1
SNHG5 UCK2 SLTM CHRNB4 VAMP4 SATL1 BBIP1 RPPH1 UBR3 SNX30 RP2 STUM MRM1 LAMA3 FBXO22 UQCC6 MIR3960 ETFB EPHA5 GNPTAB C10orf90 SCML2 RAB5IF FGFR4 PPM1J
TINCR TMED3 LOC100289473 KLHL9 FGF18 AKT1 POC1A MAP3K14 PIN1 TBC1D3H ZNF883 NR4A2 SECISBP2L M6PR CCNI2 KCNJ18 CD83 NPPA CARD9 PIM2 BTC CEACAM8 ZNF575 ANO1 GLTPD2
ANKRD20A5P FAM8A1 FGFBP2 RINT1 SYNJ2 CLCN2 TTYH2 GALNT13 LOC153684 LASP1 SGK3 WWC2-AS2 CILK1 TRIM14 GEMIN7 CLCNKB FGF14 CABP1 ZFP36 FAM174A SLC19A2 EIF4EBP2 ZSCAN29 CD9 MIR4638
RIOX2 NDUFAB1 MIR3529 FBXO9 MRPL54 WASHC5 PCSK1 ZNF572 MVB12B WNT11 MTHFD1L BATF3 C1orf52 F2RL1 PLK1 XRCC6 SAMD1 MIR3191 DMRTA1 MIB1 SLC5A6 XRN2 SCO1 GDPGP1 PCNA
B3GLCT EXOG CATSPERZ FBXO31 GSTP1 BLOC1S5-TXNDC5 CYP46A1 ZZZ3 NTAQ1 STK38 SNORC FAM111A FAM234A TSR1 NINL SLITRK6 ZNF595 BOLL MIR3610 KLF7 PES1 DEF6 COL11A1 TRIM24 REEP4
ARHGAP19-SLIT1 LRRC34 CABCOCO1 HELZ2 B4GALT3 MIR124-2 NHSL2 OVCA2 NPRL2 CXCR3 C5 ANKRD2 NUAK1 COMMD8 MRPL35 E2F5 HRCT1 PNPLA6 RGS20 SFXN3 TUBE1 BCAM IL2RB WASL PBXIP1
FAM13A SEC11C SLC25A23 TAFA3 LIPT1 MIR3613 MYNN DUSP16 EIF4H MIR3124 PCDHB14 HECTD2 EIF4B FCSK BCS1L MAX MAF PRG3 RMND5B C1QTNF12 RFPL3 SOHLH1 TAF13 EHBP1L1 ANKRD20A11P
KCTD16 KLRC4 CDIN1 KIT IRX3 FLJ42393 LSM14B FUZ FOSL2 C8orf34 SYT11 DTWD1 PECR SNRPD2 MAN2B2 EFNB2 ZDHHC13 C2orf81 GMCL1 PGAP4 WAPL ITGB8 ACTL8 ARB2A LOC344967
KRTCAP2 PC TMEM158 KRT20 IVNS1ABP DDX46 WDR3 ETS2 DCAF4 VTA1 YJU2 MBD5 SBF1 CAVIN2 FIBP ZSCAN12 GTPBP4 NHEJ1 CFP GALNT10 SPRY4 C2orf42 SSTR5 SRRM4 MEST
ARAF MLST8 ZNF461 ITGAV OSBPL7 FAM24B-CUZD1 PPCDC NADK KDM2A CENPL BANP COL1A2 GINS4 MYADM ZNF614 SMIM7 TMEM80 CCR5 AZGP1P1 SFR1 SAMD4B TNFRSF10C METTL2A KMT5C TMEM131L
MICAL2 SLC25A3 TFAP4 LOC646938 DIP2B PIPOX PCDHB6 HTR1A UBXN4 SH2D4B CAND1 AJUBA BCL2 OLFML3 CEP350 MYO18A FOXS1 SAA3P CCER1 DAD1 MIS18BP1 GULP1 TTLL1 ERICH6 EPOP
TRAPPC12 PARP1 BYSL CAMTA1 RALGAPB DENND4A KIF11 MIR3199-2 ATL3 ITGA3 NTAN1 IREB2 MERTK RMC1 CCDC144NL MGRN1 MRPL9 MIR615 UBAC2 HDAC10 GPR156 MIR663A DCTN2 LOC100507373 POPDC1-AS1
ZFP41 MBLAC1 FNTA ZNF775 MRPS30 NOL9 USP15 TTC9B TP53RK AK3 CYP20A1 FNBP1L TSACC HNRNPH1 SCAF11 CCDC71L HNRNPDL POLR1D TMEM192 ARL6IP4 FBXO4 HIRA ACY1 MIR2278 SPSB2
TGFB2 GIGYF1 HELZ ZNF112 SRGAP3 AMDHD1 SCGB2A1 ZNF791 PPA1 ISCU H2AJ HTRA4 FANCF KLHL12 ODAD1 TIPRL NME1-NME2 HOXA13 SSNA1 RNPEPL1 DUSP18 LCORL ZEB2-AS1 AGO2 TRAPPC6A
KIF21A LETMD1 BIRC2 H2AZ1 SNAP25 LOC100505978 ZNF234 LOH12CR2 SOD2 NCEH1 LOC728743 NOA1 ATN1 RPL36A-HNRNPH2 EPHB3 HEXIM1 SIRT4 RPL32P3 WWOX NMT2 LAPTM4B HOMEZ RSPH4A ESRP1 SRSF8
CCN2 RPL23AP82 WDR20 EPB41L4A PLEKHG2 DCAF15 ONECUT2 TMEM239 STIM1 PRPSAP1 AFDN RAB11FIP3 KPNA3 ZGRF1 MARVELD2 FZR1 SPRED2 ANKRD40 LIMCH1 NSMCE1 RNASE7 HCN2 CTBP2 TRAPPC13 YTHDF2
FTX ZNF79 PHACTR4 NADSYN1 AP1AR TBC1D19 FRMD6-AS1 MIR3913-1 VCP MIR3201 ZSCAN10 MED1 ALG9 MIRLET7D MATCAP1 MIR4434 CBY2 EPHA2 MAF1 GUSBP1 PNPO DNAJC22 TIPIN WNT10B TNFAIP8L2-SCNM1
UCKL1 MRPL55 CCNA2 ZFP62 LRRC71 ANKRD53 RPL36 LOX ABCA2 MIR2861 PPFIBP1 ANKRD39 MRPL57 DCLRE1A TCFL5 RPL13AP5 ORC1 PTK6 CYP24A1 DUSP11 NCCRP1 PFDN2 PPP2R1A RBM15 CAPG
CDKL4 MIR4729 WIPI2 SNAR-G1 ALK RAD21 SNORA6 GPC1 PPP1R12A RBL1 SYT9 CFAP20 MIR564 RAP2B EVC CHEK1 ZDHHC8 ENDOG RPP25L ANKFY1 ERMARD MIR4733 THAP8 SNRNP27 PCSK5
TCHP MIR4530 ATXN2L DBP FBXW5 POP4 MAPK6 FGFR1 GRK5 ZFY CDKN1B LSS DMKN IL12B RNF34 MIR1204 PEX2 CHST7 GAS6 TPM1 PELI3 SDHAF2 SYT6 HAUS7 ABCB6
BCL7C GAB2 IFIT5 PCP4 CCDC83 NMNAT3 DNASE1 PAX5 NMUR1 FBXO7 ITPRIPL2 MECOM LACTB2 MIR4739 ACTR8 MIR1260B COL9A2 ZNF618 ELK1 CFAP418 VRK2 IQCE TRIP10 FOXD2 TCIRG1
TMCC2 SLX4IP AFF1 PCOLCE RBM3 IPO13 SOD3 CYB561D1 ZNF23 PLEKHA8P1 B3GAT3 CABLES2 LRRC8C SNRPG GATAD1 KCTD18 MBD1 OGFOD3 AMIGO3 SCARF2 FAM225B DDOST MIR4529 STK32A KIAA1328
PIGH CIMIP5 PTGER1 GALR2 MPC2 GLRA1 GRIN3A PLAU LIX1 SIPA1L3 CDIPT GPX4 DHRS13 UNC45A ST6GAL2 FMOD ORC6 SMS BLTP3A RDH13 NR2F2 CELF3 RRAGA FAM20B PCDH12
DHX33 QTMAN PALD1 SLC30A9 CENPBD1P B3GNT9 SPHK2 IL13RA2 SPR SMIM45 NDUFA13 SRFBP1 IK KDM6A TMEM44 HAUS6 LRRC37A3 CLDN9 AMBP FOXN4 TMEM184C SLC29A3 DLEU1 LOC284788 RAB11FIP2
GTSE1 CLEC11A SBDSP1 C12orf43 ZNF425 SLIRP-OT1 KLHL5 HOOK2 NUDCD3 FBXO24 ANKRD22 NUP160 SNORA3A ZNF3 SUN5 DNPEP ELK4 LIN52 CACNB3 PUS10 PTGDS UBXN1 METTL5 ST6GALNAC2 GRK6
PFKFB4 HINT1 CEP57L1 CDKN2AIP HNF1A-AS1 FSTL4 TAMM41 KIAA1671 RNF214 VPS9D1 MIR4777 L2HGDH NSMCE2 SNORA50C HMG20A S1PR3 PELI1 MAN1C1 SH3GLB2 CRYBG1 AIG1 MIR769 SYCE3 ACKR1 ELOA2
CD59 ATG2A OR51M1 TSPAN16 MARCHF2 PRSS33 CFAP68 KCTD11 EPB41L5 SUPT5H PITPNB ORAI1 TMEM69 SCAMP3 HES6 NOL4 ANXA11 GPR55 MDP1 CDYL2 KIAA0513 ALG5 VBP1 ARHGEF3 CISH
MIR4292 BCL2L13 DECR2 H2BC26 CBLL1 ADAT1 U2AF1L4 IFI35 LRATD1 WBP4 GANC SORL1 ATP6V1B2 PCGF5 SLFNL1 ATG12 INKA1 SIK3 ASAH1 HMGCS1 CEP112 TBC1D16 PRPF40A LRRK1 FLNB
MRPS7 HTR1B OR4K2 LOC652276 CCNP MAT2B HSDL1 TRADD RNASE8 DCAF8 BBS4 ZEB1-AS1 LCAT DNAJB2 ZYG11A KAZALD1 UBQLN3 ZNF503 DLG4 ALKBH6 MIR3663 PLEKHG1 PPOX DTWD2 DMRT2
SREK1IP1 LOXHD1 ARMH3 ATP5MK NPY6RP SNTG1 LINC00652 ALG1L1P TMEM114 TRPC1 NR1H3 RHBDL3 C20orf96 METTL6 GPR160 IKZF3 MAP7 CDADC1 GRID1 CFAP299 CCDC137 SNX10 COMMD5 GPT2 GTF2F1
GORASP2 EPC1 MIR3687-1 RAB6A ADAM11 ZEB1 KHNYN MRPL30 TMEM53 SLC2A10 GPSM2 ADAMTS12 CETN4P ABCD4 SMAD3 MAT1A TWIST2 TMEM231 MYLK-AS1 PRR23B NDNF DPYSL4 CLIP1 STARD10 KLC2
TMOD1 SPINDOC PSTPIP2 USH1G UTP23 ALOX12P2 NKAIN2 ITPRID2 PCLAF UQCC4 PCDHA10 STK32C MND1 TRPC4AP CCL8 DYNLL2 VIM TECR GOLPH3L MIR4519 SOX10 SYS1 KCTD20 EXD1 PFKL
YOD1 CGB7 MIR410 TMEM214 EML5 MLEC GTSE1-DT VPS25 CALHM2 UBR2 ADORA1 CTPS1 CUX2 C1QL4 PUF60 EPAS1 PAIP2 UBE2B DENND4B MIR632 SLC35B1 POLQ KCNJ5-AS1 MIR4500HG HDLBP
VNN1 TSC2 PCGEM1 MAIP1 KBTBD3 C1GALT1C1 RTP3 STK26 SNORA80B LHPP GATD1 SLC30A1 KPNB1 IL6R MIR93 MFNG BOLA3 CXCR5 RMDN1 SDHD EIF1AD TBC1D20 NOX1 ZNF787 SPMIP8
CAMK2B AAA1 BECN1 LZIC ZNF622 DNAI4 EFL1 LINC00460 ZC3H13 VPS4A SLC26A11 MED23 ZNF76 WARS1 ZNF230 SPRY2 BDH2 LOC727710 COA1 PCDHB5 KIF27 RPL41 ADAMTS2 MIR4531 CFL1
USP27X INSR TBX2 ZNF302 TAGLN POU3F2 SMIM5 MTMR4 P4HB HES1 GTPBP1 RPS3A INTS8 VIT ACAD10 SFI1 PCNT ENOPH1 FOXE1 CLEC12B ST13 SAMD10 TWSG1 HEBP1 PLEKHH2
PPRC1 AMN1 N4BP2 PDGFA LOC728752 FBXL13 LOC100294362 ANKAR FA2H ZDHHC4 MOAP1 PARP14 ACER2 NETO2 FLJ42627 TRIM13 HOXC4 GJB2 STKLD1 CRIP1 HSD17B11 NLRX1 TLR9 CGB1 IFI6
PCDHAC1 CHCHD10 UCHL5 FAM3C RGPD8 TM4SF1 G3BP1 IAPP MIR4779 TTC9C LRP10 MIR4783 PRDX5 SMCR8 MPP2 XYLB CASP2 LOC100288181 BIN1 AGBL2 OCLN BAZ1A LOC284294 RIIAD1 LRRC8C-DT
MIR412 MEX3C RHOQ API5 CYC1 MIR1-1 ZFP42 KISS1R ACOX1 CHRNA5 MIR33B BUB3 DICER1 FGF19 NOP53 PRKCA KMT2D KCNJ8 IGFBP3 ATMIN LPCAT4 ZFP36L2 OCRL MIR4290 PRTFDC1
PSMD11 NAA50 PRPF38B ITM2B USP47 VWDE POLR2J ZNF331 UGDH PDE8A MRPS26 EED FYTTD1 ZNF460 GPR68 ARHGAP22 C1QL2 GSR ERBB3 KCNK12 C17orf75 DET1 SNORD116-9 TXNRD2 LINC03042
MANEAL FAM193B RAB8B CCDC24 PAFAH1B1 KRTAP7-1 SIRT3 GKAP1 ZBED6 AANAT AGT SHISA7 PIGC RHBDF1 TPD52 GRK2 PRSS50 DESI2 SCARB1 HDDC3 GRAMD1A ACBD4 INF2 DCXR NUDT1
PTPRU PSMB8 BASP1 LINC00229 TYW2 MYG1 MISO1 KANK1 SRC EPN2 C3orf52 ARHGEF40 GPR137C PCDHB17P IRS1 KCNT2 ZNRF2 CTCF MIR34B RFTN1 CARMIL3 TAFAZZIN MRGPRG GATM SPRTN
HIGD2B UCP1 TEPSIN PRMT2IP GLTP PRICKLE3 AXDND1 PARD6B COL8A2 MAPKAPK3 TSEN34 TUBA1B BICC1 FADS2 AIPL1 TLR5 CXorf38 ANKRD45 GRIN3B TOMM34 SNAI2 MLKL PCDHB11 ADAMTS10 PTRHD1
RPL35 RHPN2 TIMM44 SLC27A4 MIR636 MIR4757 SEPTIN9 H4C16 CASKIN2 SLC44A3 GPR83 PYGO2 RICTOR GPR157 FAHD2A CRLF3 KLHL23 SIX4 SEC62 TRAPPC6B IER3 OCIAD2 SNORD42B SLC25A21 PRSS48
RHEBL1 AP1B1P1 FBXO16 MIR4785 DENND3 LOC439994 PNKP CCDC85C DAB2 TEX22 ASB8 B3GNT3 FAM32A FMO4 CHPT1 FSCB LOC339803 ERBB2 MIR425 DCLRE1B BTN2A3P LSM6 TCAIM STK17A CHLSN
CBR4 H1-4 LHX4 LCA5 TMEM267 ARMC6 C11orf16 EXOSC6 BRCA1 UBQLN2 FLJ30679 MRPS11 SH3GL1 MCM10 SNX18 SPMIP4 GABRA5 C9orf40 UNC13B NFIL3 HABP4 GSTM4 LDB1 TEX14 EPN1
MESTIT1 ARL5A SMC4 MON1A RIMKLB FAM131C ERCC5 SDHC SNORD35A ING5 ALDH3A2 TANGO6 PRAME LRRK2 BRWD3 RPL39L IFNW1 SLC22A5 GFM2 PCGF6 ANKRD27 RBIS C1orf174 TRIM72 EFCAB11
SNORA84 TIPE2 LDAF1 H6PD RIBC1 CDC37 TMED8 HAO2 NUDC CPPED1 MYL12A ODAD3 ESRRA SULT6B1 YIPF5 TGFB1I1 ZNF627 PNRC2 DRC10 GMIP MYBL1 GPCPD1 AHSG CREG1 RNU5E-1
CDC14A PYGO1 MPC1 DDX11L10 EMC9 THAP2 TSLIG3A SPTBN1 CDK3 SRP54 SNORD12C SNORD111B FPGS TNS4 HNF4A CHCHD4 LOC100132352 ZFP30 SPEG SAMD11 DUSP3 SPHKAP HSPA4 SMG7-AS1 IRX6
COBL PCDHB15 MIR191 NOAZFP RABGEF1 SEMA3C PIGZ MYO1F TOGARAM1 SPNS2 FRMPD4 RXFP3 MYCL C19orf25 ATF6 NKAIN3 ODC1 NANP CLSTN2 WDR26 SMIM11 IPO8 ANAPC7 SNORA70 IL11RA
PNRC1 MIR3912 DPPA3 FMO5 SMURF2 TIMELESS ANKRD63 MIR4648 SPATA32 CAPNS1 WDR70 ACVR1C FADS1 SNORD60 RAB4A ATP1B3 SF3A2 GPR173 MCTP1 ARFGAP2 KIFC2 COX7B VPS35L PPP3CA THAP11
TBX1 CXCL1 LINC01621 ZNF235 SLC16A1 TNK1 ZDHHC12 OXLD1 CD276 CLCN3 NUDT19 TSC22D2 ABCC1 DCBLD1 SLC11A2 PPP1R37 ECSIT KLC3 CRPPA CDC25B TRIM52 ZFP91 UMODL1-AS1 SNX7 H4C2
FJX1 FBXW2 KAT6B ZNF473CR CENPA LOC100132111 SCN9A PAAF1 CNNM2 ARRB2 LTB4R2 NFKBIE CRY2 TNIP2 FUCA1 SGPL1 UBA6 BAK1 LYPD6 SNAPC5 CEP57 SPATS2L ASNS MUS81 ERGIC1
PXN THEM6 PRKAG1 C1QB DPF1 NCALD UPK3A PSMA7 CORO2B TMEM132E-DT SLC36A1 WT1 PSMD1 IRF3 STK17B DSTYK MRRF EGFR ADCY1 CEP85 COL4A2 FMN1 TGOLN2 PPP1R3B SEPTIN7P9
LOC286238 S100P EXOSC2 APOM IRAK4 MBTPS1 ZC3H12A LARP7 CPEB3 SLC15A4 RAPGEF6 NFATC2 LOC644656 ZBED5 FICD C1R SNTA1 NYAP1 NDUFC2 ATP5PD PCBP2 GATB MTHFD2 TFB2M KIF18B
SAV1 MAN2C1 RPL6 SLC26A10P SLC25A4 CS GPHN ZNF593 KCNA2 PCNP MT2A CLOCK WNK1 PCDH1 RBPJL TNFAIP1 RPS6KB1 RHOV NDUFB3 LRRC37A5P IST1 JADE1 ORC2 TDP2 GALNT16
UBAC2-AS1 ZNF8 FOXK1 IGFBP7 IL9 TOMM6 NRXN2 SOX15 MRPL51 EDN2 AAMP TRAPPC3 CARD8 NUCKS1 DEDD KMT5A SH3RF1 ROBO3 CCDC77 RIPOR3 DNTTIP1 MAPK1IP1L OR2K2 KIF26B FAM178B
H4C4 UBXN2B CYB5R4 PANK1 MUC1 NR6A1 CNPY1 ATL2 TOP3A HSPA5 FGF8 SMNDC1 COCH ZNF568 PSG7 MTMR3 RPL9 CA12 DNAH7 CDH2 LRRC3C MSANTD3 LOC81691 TFF1 LOC100505478
LRRC15 PTCD2 NSA2 PRPH BDKRB2 BIRC7 MIR4472-2 SNORA74B SNX29P1 PSMF1 YDJC NR0B1 COG1 NRG2 LMOD3 OMA1 LOC100507577 PLEKHA2 PLOD2 OXR1 VPS45 IFRD1 ABHD4 WDR45B NKX2-5
CTDNEP1 LCE3A KIAA1217 LINC00160 GLUL LOC286189 LINC00487 MIR4655 SUSD6 RSPH6A SYT8 ZNF436-AS1 TMEM256 FLJ42351 MAN2A1 WDR75 MYO7A AK7 EHD4 P2RY2 CDC20 COL1A1 MUCL3 UQCC2 NUBP2
RGS9 TRAM2 TMEM31 TREX1 WNT8A NFKBIA PHC1 SLC67A1 PLCXD3 ACAD11 TMEM140 TUT7 MYCBP2 TRAF2 DHRS7 MTSS1 ZNF560 GREB1L MYCBPAP ACIN1 ZNF30 CCDC38 TMEM168 MNMIP1 OSGEPL1
GMPS LAMC2 ANKRD20A4P UNC119 FAM120A NDUFB9 PJVK HERC6 EPX NPDC1 UQCRQ TMEM92 GRIN2C SNAI1 PAPPA NOXA1 LOC100128239 KCNIP2 ZNF567 PVRIG MARF1 SLC35E2A CASP10 SCARA5 GPR39
FANCM ITLN1 BRPF1 MRPL16 MIR1908 SERTAD2 DSTN SCRN2 SGSM2 RREB1 PDGFRA UCN3 AFDN-DT RSBN1L SLC24A3 SALL4 SHC3 CCKBR CERS1 MEGF8 MRPL46 CHRNA3 ABCA1 HSPBP1 RBBP5
CDC20B MIR1306 MRPS27 GCG LOC113230 NFATC4 PATZ1 PCDHB13 NSUN4 DNAJC27 CIAO2A HIPK2 ZNRD2 TMEM102 KCNQ1DN MIR26A1 ZFAND2B PCOLCE2 HTRA2 NT5C2 CNPY3 MARK2 PATL1 RPL7A CAMSAP3
